Organism: Homo sapiens
Source: ChEA3 tissue library, osteoblast
Content: genes co-expressed with the factor in samples of this tissue

Co-expressed genes (299):
HOXA7 HOXA1 HOXC9 HOXC4 ROS1 HOXC6 CYP4F35P KCNS1 EGFLAM HOXC5 SH3BGR SH3TC1 ANKRD30BP1 HOXC10 FGF7P1 KRTAP1-5 NRN1 SYT12 SKAP2 HOXA2 CCN6 LLNLF-176F2.1 ANKRD20A5P AC009336.19 KRT31
RHOT1P1 RP11-757O6.6 MTND2P28 TMEM255B HOXA9 LYPD6B DUXAP8 TNFSF18 APOL1 ITGB2 HOXA4 KCP AC098614.2 HOXD8 FEM1AP2 LHX9 BACE2 CD4 NFASC ICAM2 NPAS1 RP11-274B21.2 HOXD3 NBEAP3 STARD5
NLRP1 FAM157A SPAG17 EGR2 BANK1 ILDR2 CTSZ RIPK3 NPIPA7 NPIPB3 HOXA3 HRK MT-ND4 FST CCDC158 SLC14A1 VAC14 NINJ2 GTF2IP20 RP11-206L10.2 HOXA5 ZNF365 AC145212.2 HOXD4 DDO
GOLM1 SEMA3C RP11-231C14.4 ZNF728 HLA-DPA1 CD80 VDR SCN8A BARX1 AL589743.1 ANKRD30B CTSB RP11-803A13.1 CCDC89 ZNF117 GBA1 LA16C-60H5.7 RP11-34P13.15 RBM22P3 BCO2 TAOK3 AC016582.2 FRG1BP COMP HCG4
GLB1L GTF2IP13 NECTIN4 NBPF6 RP11-411B10.5 MT-ATP6 SGIP1 TRIM54 IRX3 DOK1 SPP1 TRPV2 TIMM8AP1 MT-ND5 MT-ND6 RP11-568K15.1 USP32P3 IQSEC2 MTND2P9 MTND5P11 C3orf80 VEGFB RP11-34P13.16 ZNF23 MTATP6P1
CHST13 KCNK15 MAST3 VN1R2 SRPK3 FERD3L SIL1 GAS6 TPP1 DUXAP9 HSD17B6 CCN3 KLHL3 IBSP AL592183.1 RP11-496I2.5 CCL28 RPS20P22 ATF6B MARVELD2 TAMALIN ARHGEF34P HLA-DPB1 PLEKHH2 RAC2
TEKT4P2 PLEKHA7 SNX18P26 PTTG1IP KLHL2P1 F8 CACNA2D1 PLA2G5 CD74 ANGPTL5 RP11-934B9.3 UPP1 FTH1P2 FLVCR2 FAM231D FRMD7 ANKRD20A8P RANBP3L LDHAP4 TRIM66 ADCY4 OSBPL3 HSPA12A MAFIP SPDYE5
KB-226F1.4 MED15P6 DCDC2 CXADRP3 DCLK2 NF1P11 RP11-166B2.1 MTRNR2L4 MYO1D FTH1P16 CCDC188 CYB5D1 ERV3-1 MT-ND4L MYPN GAS7 RTL5 INA RP11-291L22.9 PAMR1 COL10A1 STXBP1 LCNL1 GGCX CH507-42P11.8
DPP4 HHIPL1 ITPR3 SERPINE2 RPH3AL ADAMTS16 RELN MSR1 CRYM TMEM150A LINC01347 SLC27A1 SPATA20 RP11-85G20.2 GALNS CFAP99 CD68 NLRP10 CFAP263 EPYC CCDC74A KRT8P13 HLA-DRB5 SUSD2 FTCDNL1
RP11-146E13.5 C5AR1 ARSG BAIAP2L1 RCN1P2 SNAPC1 LEP CPED1 HLA-DRB1 AC025335.1 CRMP1 LYNX1 PPFIA4 TMEM63B LRRC32 ARHGEF5 CTSK FTH1P8 MTND4LP30 ECHDC2 VEGFC SNHG28 MTND6P4 EVX1 SAMD4B
MAN2B2 RP11-834C11.12 FAM117A BMPER ATP5MGP2 RP11-494K3.2 RWDD4P2 SKINT1L TBC1D2 SVIL RP11-536C10.19 EFHD1 CX3CR1 EEF1A1P5 MCOLN3 PPP1R14BP3 ZNF274 AMZ1 WWP2 CTB-63M22.1 MROH1 PPFIBP1 RPS26P34 ZSCAN18 SMPD1
RP11-32B5.1 CKS1BP3 ESRP1 TRAM2 RP11-430C1.2 CTD-2287O16.1 IL16 RP11-377D9.1 IL34 RP11-1012A1.4 HLA-DRB7 RP11-212D19.4 MXRA5Y RPL18AP3 ASNSP4 HMGN2P23 RP11-481E4.1 AC008810.1 AL135745.1 RP11-681N23.1 DPP7 SPEF2 RP11-51F16.8 SLC9A1

Transcription factor: HOXC8 (homeobox C8)
